Organism: Homo sapiens
Source: Enrichr library UK Biobank GWAS v1
Set type: genes mapped to variants associated with a trait
Resource: https://www.ukbiobank.ac.uk/tag/gwas/

Genes (1879):
FAM181B, IDS, SSBP3, SKAP2, STK32B, FBXW7, SLC5A7, WDFY3, KCNMB2, THOC2, GRAMD2B, BACH2, CDC37L1, RAPGEF6, ECI2, DRD1, TMEM117, TENM2, NPAS2, OPRM1, RBFOX1, ESX1, ITGA1, GSTA2, FNIP1,
DLL1, TMTC2, KLRB1, CNEP1R1, JAK1, THADA, MAFB, CAMKMT, NALCN, ZNF22, DPYD, MPHOSPH9, SPRED1, ARHGAP18, MREG, GABRG1, MAGI2, TBPL2, ATP8A2, ERF, DMTF1, LRRC3B, NAV2, GSC, POU3F3,
TAFA1, CBLB, ASTN2, NUP35, EDN3, GGTLC2, ABL2, SLC18B1, CLDN4, MNX1, ETS1, DSPP, EFEMP1, BBS9, PLEK, RRM2, C5, PI4K2B, ADAMTS10, THSD7B, COL6A5, XPO6, TSPO, FRG2C, VAPA,
GRID1, LINC02914, WRNIP1, IRF8, ZZEF1, FGD4, DORIP1, RAB20, BCL11A, NUF2, DIPK2B, ITPK1, MYL2, TRIM4, SERTAD2, GATA3, SPATA8, POC1B, FAM131B, FGF16, ANO1, MCPH1, IRX5, PLSCR5, KLHL1,
PRTFDC1, LMBRD1, DSCR8, VSIG4, POM121L12, LRRK2, HLX, FGF20, KCNA4, DNAJC15, HSPA13, GATAD2B, CHL1, FRG1, COL24A1, MSH3, PDE4D, TSPOAP1, FAM182B, CLOCK, HECW1, ME1, MACROD2, UGGT2, CREB5,
SV2A, EMC2, CCR3, C1orf174, FGF18, PRIM2, FAM222B, SOX2, ZFHX4, TRIM61, SPDEF, SH2D4B, DGKB, PGBD1, ARHGDIB, TTC39B, VCAM1, AOPEP, GPR158, WNT7A, ACTRT1, APBA1, LIN28B, ACTL8, LRBA,
MIDEAS, LPAR1, AIMP1, CCNH, TCERG1, RASA2, NECTIN1, CNMD, AP1S2, UBE2G1, MGAT4C, GABRB3, CCDC69, CRIM1, ADCY8, LRRC38, C3, ARHGEF1, CDK13, OR4K17, PAX9, DIRAS2, EPHA6, BAALC, CHD6,
IL17A, CPXM2, USP48, ZFP1, TMEM64, FAM47B, ADRA2A, DIRAS3, SH2D4A, SLC12A2, ERI3, MPP7, PCP4, FGF2, TEAD1, SCN2A, KCND2, SMAD6, S100A13, CABIN1, C14orf39, PRKN, NOS1AP, CH25H, HINT1,
RAB38, ASIC2, NFIB, HS6ST1, GAREM1, PLAGL1, FBN3, NCKAP5, SPSB1, CFAP77, PPCDC, ZNF621, LMO3, PHF6, CAAP1, CLVS1, CNN2, DMRT2, ADAMDEC1, OXGR1, TRIO, ARPP21, TRPC6, SPINK8, C1orf94,
DHX15, ASCC3, WNT16, FAT4, DNAH7, ANKFN1, LINC01565, HSPB3, EPHB1, PECR, HNRNPR, HDHD2, CHRNA6, TGIF2LX, PRRX1, TRDMT1, RYR3, WIPF3, MLLT3, CCDC148, ZSCAN31, GNAI1, SPMAP2, TINF2, GRIK1,
PHF21A, LRP1B, EMP2, SH3GL2, ITGA8, IER3, MAF, ROBO2, GLIS3, MN1, ADCK1, DOCK4, HTR3B, RGS6, SOX6, KDELR2, TCIM, OTUD4, CSNK1G3, PCDH9, NCOR2, TNP1, BRINP3, PEX5L, VSTM2B,
TTLL3, IGFBP7, SHANK2, ZIM3, CHST9, TREML2, DEFA3, KIF21A, RNF13, NINJ2, RSPO1, DCLK1, DCAF12L2, CUX1, ZNF93, SEMA6A, PTEN, GPC6, TFEC, MYT1L, KAZN, NWD2, BOD1, EPB41L4A, TRIB2,
PCDH7, SYK, PRIMA1, TMCC3, DTWD2, TRIM27, ARHGAP22, ARID1B, TRABD2B, NT5C1B, MAP9, ABR, PRKCE, KCNK2, DNAH14, RORB, BCAT1, XYLT1, PTPRB, RPS24, CTNND2, ADGRL2, AREL1, ACSL1, KRTAP27-1,
SLC24A4, ERLIN1, NPY, ARHGAP24, TSBP1, AGPAT4, VOPP1, KCNE4, CETN3, CBLN4, CLEC4M, CDKN2B, ASAP1, TLE3, RARS1, BACE2, TBX3, OSBPL10, IL1RAPL1, IGF1R, PDGFB, EDIL3, RNF180, TRIM9, CEBPB,
NCAM1, PPP3CA, KCNS3, NDE1, EPB41L5, ITGA4, ELAVL2, SFRP4, ACVRL1, SPC25, PLA2G4E, EGFLAM, S1PR1, ADCYAP1, GPR34, SLC41A1, CBLL2, C7, TSPYL5, GYPB, ZNF117, TBC1D9B, TMEFF2, NDFIP1, TAFA5,
ANKRD44, MEP1A, CHD5, KCNJ3, KSR1, FLG2, POF1B, KIF2B, SPMIP7, PPFIA2, ATP2B1, PHYHIPL, NIPSNAP2, CAPN3, MYBPC1, MARCHF6, COL12A1, ARHGEF26, USO1, CACNB4, SYT13, GLP1R, ARHGAP8, SSTR4, ZNF57,
TCF15, WNT5B, SLC10A2, UBE2E3, CD300LF, MDGA2, POLE, TUBD1, TPT1, RRP12, DSEL, LUZP2, IGF1, CPA4, PDE9A, KRT8, MYPN, SLC25A52, ANKRD30B, PELI2, RP1, ZFPM2, CEBPE, MET, PRDM13,
IBTK, SCD5, HLA-DQB1, ZC3H18, TRIM21, MAGI1, SYAP1, CDH26, CCNI, PRKACG, GALNT14, ZC3H11D, SRRM1, LNPEP, GGNBP1, DNAH6, SMUG1, PCBP3, SIAH2, MGAT5B, FGFRL1, DMRT1, HABP2, TRPA1, CCDC122,
CNBP, UCHL5, TYRO3, CATSPERG, CCDC85A, DIAPH3, DENND4A, PARP11, RND3, USP31, WDR83OS, MYO16, RUNX1, PUM3, MUC21, EPCIP-AS1, DTHD1, PSMD7, NUAK1, CTNNA3, HSP90B1, FSTL5, USP10, FBRS, UQCRH,
NLRP12, PREP, FCGBP, ST8SIA1, CDK14, TPBG, FLRT3, SBF2, UBAP1L, MYL10, PAM, TGIF1, NFE2L3, BCL2A1, RORA, PRRG2, KCNQ3, ACTL6B, MUC5B, ITGA9, CTCF, KHDRBS3, SCAI, ST6GALNAC3, PATJ,
RIBC2, CLMP, ZFHX3, WDR59, ANKRD55, TMEM156, TPK1, SI, KLHL29, LARP4B, IL6R, DLK1, TSN, PIP, TRIM26, SURF6, SEC23IP, CAMTA1, TENM4, OR2Y1, HNF4G, CIPC, TGFBR3, SETBP1, EPS8L3,
DBT, SDHC, PTPRE, CAVIN4, PPARGC1A, RPS7, CD36, RGS21, TMEM38B, AACS, NID1, SORBS2, MANBA, MAPKAPK2, CHCHD6, RASSF3, LINGO2, ZNF804A, SLC22A23, PCLAF, KCNQ1, TCERG1L, ZPLD1, PCDHA4, RSF1,
CAMK2D, EDA2R, KSR2, AP1M1, TENM1, EGFR, NUDT12, PRKAB2, PDE10A, ZHX2, CARD8, PKN2, LY86, IQCJ-SCHIP1, CD5, C2CD3, MACROH2A1, ANK1, KIAA1549L, MEMO1, SPRED2, A1CF, SLC4A3, CERS5, CCND3,
NRSN1, ADCY5, ATRX, IRX1, MID1, SYNRG, MACF1, SCARA3, SEM1, SECISBP2L, FMR1NB, GCOM1, TM2D1, CFAP107, LONRF3, OR5AN1, ALG10, ADGRL4, CPNE5, MORN5, DEFB112, TMEM217, NXPH1, ZFYVE1, PRPS1L1,
DCLK2, DMRTA1, ATP10A, CCDC88C, TRPS1, PSMD3, BMP4, OR12D2, ZNF99, KIT, EDA, ZFP42, TENT5A, HIVEP2, RSPO2, ATF7IP, TIMD4, NMUR2, WNT9A, SPP2, DYRK1A, SULF2, MTPAP, BATF2, CLDN12,
ZWINT, AGPS, HIVEP3, OSBPL9, TECRL, CDH9, DNMT1, NRXN3, RFC3, C4orf33, ATP8A1, EHD3, RAB11FIP2, IVNS1ABP, SOHLH1, LRRD1, PIK3CB, ELF1, FAR1, VSTM2A, CHST8, ADAMTS16, MTRNR2L9, SCFD2, DYNC2I1,
RASGRF2, MYO1D, TET2, HAUS8, FGF12, FREM2, GRM8, GABBR1, MYRFL, TBC1D26, HS3ST5, R3HDM2, EPHA7, S1PR4, HDDC2, XIRP2, ZIC1, ZNF804B, LRCH3, ZNF788P, LINC03041, FUT8, REG3G, PEX2, CDH19,
KLF4, IL7, TADA2B, ARHGAP19-SLIT1, RFTN2, WDR49, PIP5K1A, HHIPL2, PROX1, LINC01551, BZW1, TAB2, NEK3, EIPR1, FBXO11, RNF150, LARGE1, SLC16A1, MID1IP1, BRPF3, CHD9, PPARG, PYDC2, FTMT, PRR20E,
ARID2, MASP1, PTPRC, PDHA2, LRRC7, UBASH3B, CPPED1, CHSY3, OLFM4, AKAP6, PTPN12, FNBP4, FZD10, CYSTM1, TTC34, HK1, HCK, RFPL4B, PRSS48, POU2AF2, ZNF124, LRP5L, AGTR1, POFUT3, MKI67,
RGS3, METRNL, FSTL4, SDCCAG8, RARS2, ZFP64, ARAP2, SLC22A3, PDE5A, FLI1, CSMD1, KLF5, PRKCH, PPWD1, C8B, PTPRD, UTRN, GFI1, RYBP, GRIK2, WLS, ARL5A, SLC38A8, CLTCL1, FAM110B,
NRXN1, ACO1, ADO, BCL6, CDH6, NPIPB11, SLIT2, MAGEB18, SNCAIP, GRM7, NALF1, HAPSTR1, PIRT, HTR4, IL12RB1, ALK, ALG10B, PNLDC1, ZYG11B, INCENP, PTP4A2, AFF3, PPIL4, LILRA4, CNTNAP4,
PLPP3, SLC22A5, PHACTR1, PDGFRB, TBX18, ATR, PKIA, CR1, ALCAM, LYPD1, ADGRA3, MSN, OPHN1, CRYBG2, PTBP2, PLD1, TET1, TNR, SLC5A9, CFAP95, S100Z, MDFIC, NPAS3, KLRC2, RGSL1,
IFT43, RLN1, H2BC11, EGFL6, NAALADL2, CDKAL1, NCEH1, TTC21B, MDH1, CEBPD, SIM2, DCC, CNGA3, ACAA1, SLC45A1, TENT5D, TMTC3, CNKSR3, GCNT2, KCNN4, SYTL5, MEIS1, LYN, OSER1, CACNA2D1,
LSP1, XPNPEP1, TRHDE, ADRA1D, LTBR, CXCL12, DNAAF9, PPP2R2B, KCNA2, RNASE10, UNC5C, LAMB3, TEX36, RREB1, SAMD4A, PTPRU, MAML2, TRDN, KCNA5, HBEGF, OR2B3, DCAF8L2, CXCR4, CSTF2, CFAP210,
JUN, DNM3, C2CD4A, RAP2A, ALPK2, LRTM3, TLE1, DACH2, PTBP3, DCUN1D2, MCTP2, PIK3AP1, CDC42EP3, KIF1B, NR3C2, SLC35G1, ZMIZ1, TNS3, RERGL, PODXL, SNX30, SOX4, ITIH2, MMP17, LRRIQ3,
EPHA5, SSTR2, B3GAT1, PYGB, COL11A1, TPST1, CDYL2, BUB3, S1PR3, UNC13C, GNA12, HOOK1, CA12, MARK3, ID2, FARP2, KCNQ5, ASB5, ATXN7L3B, TOX3, ATG13, NEBL, MTCL1, HSD3B1, UXS1,
NKX2-3, CLLU1-AS1, LRIG3, LRRC4C, CAMK1G, LRMDA, KCNU1, BANP, HS3ST2, MYO1B, MPDZ, FLT3, LSAMP, USP25, ZNF521, RCSD1, IZUMO3, ZNF584, UBE2K, GADD45G, ATP1A1, EHD4, RNF166, ACTN1, NR2F1,
FTCDNL1, TMEM125, NHS, ARHGAP1, BSDC1, FA2H, CFAP43, CELF4, PARD3B, HBS1L, ZNF385B, SOX5, ADAMTS5, MECOM, SPOCK2, PIK3CD-AS1, NFATC2, TGFA, CADM1, MAP3K11, DKK1, PRR32, AQP1, SERPINB8, ELAPOR2,
ANKRD50, ZNF608, AFAP1, POP5, PSMD5, TREM2, SH3BGRL, CTNNA1, SYT16, ARL6IP6, CTTNBP2, ZNF66, DAPK3, LACTB2, NTRK2, ST6GAL2, LINC02903, RFX8, BMPR2, PRDX5, GRM4, HPCAL4, DST, MSRA, NLRC5,
STARD9, UNC5D, CENPBD1P, TMC5, ADGRL3, TRIM24, HDAC9, PRSS22, ZBED5, SEC61A1, FABP6, REM1, RAPGEF4, NOX3, ANO4, LRRN3, NTMT2, GPR88, KIRREL1, OBI1, SPTA1, POC1B-GALNT4, NAA25, PLCB1, FEM1C,
NUMB, RGS7, ELFN1, PMAIP1, DEFB136, PACRG, DCAF12, CNTNAP5, KIFC3, NEK6, YTHDF3, IRAK3, ZMAT3, PAX7, CEP192, TSLIG2, DOC2A, PKHD1, SOX11, CHRM3, CSK, TCF4, GJA5, IRX2-DT, HLA-A,
PCDH17, TAF5L, DOK6, TOM1L2, NPR3, BRD4, FER1L6, INPP5A, MRE11, ZBTB40, FNBP1L, PLEKHB2, RMI1, SERPINE2, LAMB4, CREB1, CNBD1, FRMD3, ENSA, HLCS, MAP2, COBL, PPP2R5A, PPA1, BCL2,
AKR1D1, KIRREL3, PTCHD1, ANKRD11, LMNA, RPL7, GHSR, PDE2A, IFITM2, DNAH11, ANK2, ZNF280D, POLR1F, SLC16A7, OCM, VWA2, VCX3B, IRAK1BP1, DACH1, PCDHGA1, MATN2, ENOX1, ARFIP1, DOCK2, OXR1,
DPP10, FAM53B, AR, LCA5, SEC63, PDGFC, MIS18BP1, DYM, PTDSS2, KCNA10, VMP1, C11orf87, FKBP1C, PTPN11, CCND2, PTPRG, GOLPH3, ENO4, ATG4C, TBC1D32, ABCC5, NR3C1, DTNA, DIRC3, CRTAP,
BNIP3L, POM121L2, DIO2, POTEC, STRN, FAM194C, LMO4, BLM, PAPSS1, IL20RB, OR8B8, MTRNR2L12, EFL1, PDE1A, CRYGC, USH2A, AUTS2, CA10, TCP10L3, H2AC1, BMP2, LDB1, ABCA1, MLIP, CTNNA2,
LNX1, SORCS3, SUSD6, GLI3, ARK2N, DCHS2, AGPAT2, STXBP5, HES1, ATP1B3, HOXA6, CDH13, MS4A4A, WWOX, ADAM7, GRIA3, ORC4, ANKRD42, MLANA, EML1, TEX13A, GPC5, GGT1, CACNA1B, CARF,
DLG1, TMEM106B, TMEM232, C10orf67, CARMIL1, GTF2B, ORC5, PTPN14, BFSP2, GOT2, NOVA1, TBC1D19, SLC1A1, EXOC3L2, CCDC91, ST8SIA2, CITED2, SLC17A2, CD164, CSNK1A1, FRYL, MFHAS1, OSTF1, RIPOR2, KCTD8,
PRKD1, LRRN1, SCIMP, SMG6, TUSC3, CCN5, C2orf80, ANKRD6, FOXP2, NR4A2, FGFR2, SLC7A10, TMEM105, NREP, SESN3, MAPKAP1, FCF1, ANO6, NRG3, HDX, HLA-B, ACTL7B, PPIC, LZTS1, ARX,
FAM241A, MIGA1, HS3ST1, PLPP4, PALMD, XKR4, TMEM202, TYW3, PLCL1, ROR1, SYN3, SLC5A6, TLR4, SATB1, ZNF76, HTR1E, HAS2, DDR1, GPRC5A, FAM133A, HECTD2, VXN, PLD5, ZC4H2, KCNIP4,
SLF1, TMEM178B, TUSC1, MAPK8, PLIN2, DMAC1, BLID, TMPRSS15, RIMS1, DENND4C, SEL1L, MYH15, KCNH7, ABCB7, TTC14, PARP8, PCDH18, STK39, EXOC4, TMEM130, PET117, BCKDHB, PROM1, YJU2B, DAPK2,
RARB, GCFC2, WNT7B, RPAP2, CEP85, CDH8, GRIP1, YIPF5, TSPAN8, ZFAT, PATL1, SMIM20, SLC38A9, MRPL36, LINC02089, LRFN2, WIF1, EGF, NAF1, NCAM2, ABCB5, CSTF2T, FMN2, FOXN2, ATP10B,
TMEM207, CX3CR1, MIR3667HG, TMEM114, OTX2, ESM1, ARHGAP42, PREX2, MMP19, TNFRSF13B, RHOU, IMMP2L, CAMK1D, TXNDC16, CDH2, TFRC, TMEM213, NBEAL2, RFWD3, REST, IL2RA, MCL1, TBC1D22A, THRB, DHX35,
CTSO, PRXL2C, DZIP1L, RNF138, CPA3, MICB, CPEB4, RGS4, KIF26B, SEZ6L, SLC24A1, MRI1, PRMT6, DDAH1, FBXL7, RPS6KA6, VAV3, PPA2, MTRNR2L11, CSMD3, CDC5L, SGCZ, NHLRC3, SPOCK3, TRPM3,
HGSNAT, CDH20, NMBR, ADARB2, IRS1, PLXDC1, TCL1A, TENM3, ZNF366, PSAT1, WDR7, IGF2BP2, SOX14, SYTL3, RAPH1, LDAH, COXFA4, ZNF738, DEFB1, RGS18, CLDND1, RNF128, CMKLR1, PDGFD, DLG2,
C1QTNF1-AS1, ANO10, USP3, HMGB4, NCK1, KCNK1, TSLIG3A, GLRA3, CERS6, KCNV1, KALRN, MIPOL1, USP12, BHLHE22, GARNL3, DMXL2, SLCO3A1, CTIF, ADGRB2, TBX15, KIF26A, OR10Q1, WSCD1, BCOR, CMPK2,
PCDH20, ECHDC2, ADCY2, PCSK9, SERGEF, CHRM2, SLITRK6, KLF1, ABTB2, BTN2A1, PTCH2, ZNF587, MS4A7, CDH5, TEK, PMP22, SATB2, NEO1, LRRC55, CPQ, HTR7, SUPT3H, SMARCA2, FAM169BP, SH3TC2,
FRG1BP, GMEB2, MB21D2, PRR14, MINDY2, PCDH15, IAPP, RAB28, PCLO, FAM181A, MR1, IGSF10, RAET1L, RNLS, RSPO3, GOLIM4, SEMA5A, MAGEB5, SPMIP3, ACOX3, IQCF6, PALS2, HSF2, GPR85, ZNF609,
CPNE8, PURG, EN1, ZIC4, TECTB, HNMT, RBMS3, BTBD9, IMPG1, BTN3A2, CYP7B1, PTPRO, DOCK10, PDCD6IP, ZBBX, DRD2, FLRT2, ZNF215, FNBP1, COPG1, NEGR1, HAS1, GPR139, UST, TP53INP1,
GIMAP6, ADRB1, GPR35, SMAD2, NBAS, ARRDC2, CSNK1A1L, COL4A1, UNC93B1, TAS2R16, HCN1, PSMB9, BRINP1, PBX1, SLC9D1, ATP6AP1L, TANGO2, SLC39A10, ARHGAP15, FDCSP, ABCC4, COQ2, SUCLA2, IGSF9, CTDP1,
SMYD4, DAOA, ALOX12B, PAK2, SLC66A1LP, GABBR2, TPTE2, DAB1, TARS3, LINC01549, SLC39A8, FCHO2, CACNB2, PIK3R1, CTSC, CNTN6, ANXA2, NAMPT, PIK3C3, GDA, RNF144B, FAM135B, GRIA4, KIF18A, OR4X2,
ITM2C, KIF13A, OXSM, ZNF160, CPB1, RAB6C, ARHGAP35, STMND1, MEAK7, CHD8, ADAMTS17, NLGN4X, SLC7A1, ADGRF5, LPP, PITX2, SNTG2, SP4, UQCRFS1, ADAM23, PLSCR4, DCBLD1, TDRD15, OBSL1, SMIM21,
OGFRL1, TCF21, SDHAF3, ABCB1, FANCL, FRMD4B, RHOH, METTL4, LRFN5, UBE3B, L3MBTL4, ITGB1, RBM19, SQOR, SPRY1, SNX16, MRM1, SETD3, STPG2, SLC17A3, EID1, CDIN1, KLF14, GRM1, CENPN,
SEMA3E, PACS2, GLYAT, CLNK, OFCC1, BRAF, RUNX2, TYRP1, PPM1E, FOS, LINC00692, RAD51AP2, CNR1, DIPK1A, ACKR1, DGKH, MAT2B, ARHGEF11, ATP8B2, POLD3, SPIN4, FERMT1, INTS10, DESI2, DAPP1,
AP4E1, MSI2, ARG2, CEP72, TTLL7, NLGN1, PIEZO2, UBN1, ANKS1B, CMKLR2, ADAM20, CUX2, SLC22A4, GSDMC, STXBP6, RIT2, MBNL1, BIRC5, EFNA5, PTPRT, LMX1A, DDX60L, UBE2V2, TBL1XR1, TM4SF5,
EBF1, TMEM132D, MAGEA12, SGCD, SLC38A2, HAUS4, FGF13, LINC02869, PRKAG2, IL15, IKZF1, LINC02872, SLC44A4, SEC16B, IGFL1, SCP2, RAD51B, GALNT7, CNTN5, SH2B3, KLRC1, BAZ1A, ST3GAL6, MEPE, KDM4C,
SPIDR, HTT, MAGEE2, FOXK1, CTH, SMARCA1, MTRNR2L13, SLC4A10, ARHGEF9, PPP1CB, UBE2E1, XXYLT1, SNX8, LYNX1, SPEF2, MTRR, TRIM36, LTBP1, ADGRG4, TKT, ID4, MYOM2, MON1B, TIAM1, DMD,
TTC28, PDZRN3, AAMP, RUNX1T1, CLCN4, H2BC13, SGPP2, P4HTM, ARVCF, TESC, FAM107B, HMCN2, VPS13B, C10orf95, PIK3C2A, CPEB2, KITLG, GNG10, OR13D1, HDAC4, HCN2, NSD2, GDF10, ZFAND3, ADCY1,
GYPA, PCSK5, IFNA10, CERS1, JPH1, ZC3HC1, SDC3, CAVIN1, ANXA1, SUCLG1, SLITRK2, STK3, TTC7B, CPXCR1, ENDOV, SACK1H, REPS1, ARID4B, GRM3, FOXJ2, PDYN, REC114, ACKR2, CHORDC1, CRACD,
GPBP1, ADCY9, ATXN7L1, CLVS2, KIF25, LARS2, FAM3C, ABCA13, CCSER2, FAT3, ANKRD18B, KIF5B, ZSCAN5DP, EYS, GPR75-ASB3, WDR27, EDEM1, RUNDC3B, CSRP1, SCMH1, ENTREP2, GLRA1, ATXN2, FAM78A, ERI2,
ACOXL, TMCC1, VLDLR, DDHD1, CNTN4, PIGA, CCDC60, FOXN3, ZNF622, LHFPL3, PAG1, GRIK4, PPP4R1, IZUMO1, TOX, INSC, MOGAT2, TAF13, MFSD6L, RPL13A, CTAGE1, DEFB115, CFAP54, POT1, KLF6,
MS4A3, INO80B, GRK7, COLEC12, TAF12, SLC12A8, ADGRE1, POLG, DPPA4, TMX3, ITGA11, DPT, SEMA3F, SOX30, SORCS1, GHITM, ARHGEF3, SALL3, WDR17, IL1RAPL2, MAML3, SERPINB7, NELFB, MAST2, RALGAPA1,
DDX10, SNTB1, DAB2, ZYX, DSCAML1, CDK6, RAC1, VRK2, FOXP1, IL17RA, GRIA1, GPATCH2, CACNG3, CCNG1, ZXDC, TRIML1, TNRC6B, LRRC8B, MAPK12, DIAPH2, MARCHF1, NCOR1, CALCOCO2, ATG2B, IFTAP,
CYRIA, CYP26B1, ATP8B1, AGR3, ABHD6, MLYCD, PSTPIP1, EFCAB5, POU6F2, ZBTB7C, EFR3A, TNFSF13B, TRPM6, GLIPR2, AP2S1, SLC6A15, EMB, RAPGEF2, TMEM132B, AHR, ADGRB3, KIF4B, BEND3, FCRL5, EPAS1,
KLHL7, PARP12, NRIP1, ARMC8, ZSCAN32, CIBAR1, ZNF184, KCNJ2, ZNF79, NUPR2, ANKRD34C, SP140, CSF1, TNPO3, CCDC54, DNAI4, OCLN, EOLA2, CYP1B1, DISC1, TMEM163, FAAP20, TNXB, TSPAN9, VSTM4,
FIBIN, VPS13A, LYZ, ZCCHC2, MRPL39, TFDP3, SLAMF7, SNX19, CDC42BPA, GALR1, ENTHD1, CACNA2D3, ATP5MJ, FAM180A, EEF2KMT, C10orf71, DNAJC19, KCNH5, KLHL25, EIF4E3, FANCC, SPIRE2, CCDC171, AKT3, MAGEE1,
SYT4, LIG4, LINC01550, WWC2

Gene list: Monocyte count 30130 raw
